Transcription factor: ZFAT (zinc finger and AT-hook domain containing)
Species: Homo sapiens
Database: ChEA3 tissue library, other lower GI
Content: genes co-expressed with the factor in samples of this tissue

Co-expressed genes (300):
AK1, NKX6-2, SRA1, CKS1B, TTC4, MRPL36, ADSL, ZDHHC4, PELO, SMIM26, MISFA, HLA-J, TRIM17, POLR1E, TNF, PFN1P8, RBM4B, RPS4XP16, NPM1P23, SPNS1, KCP, RNF26, RPL23AP32, CHMP4A, HLA-DRB6,
MRPL46, CENPBD1P, TEN1, ARMH4, PRPF31, POLR1H, RPL13AP25, CCNQ, ZC3H10, BANP, SERGEF, RPSAP16, HEXA, MED8, TRIOBP, HAUS5, VMA12, RPL13, ACBD6, C10orf143, H3P4, KCTD11, THTPA, AC131097.4, ALDH3B1,
RITA1, CALCB, MC1R, RAB3A, ST13P15, AGAP2, RP11-763B22.3, RP11-211N8.3, GSTM3, EMG1, RP11-108M9.5, ACSM5, RP11-244E17.1, PIGBOS1, RPH3AL, FCGR1A, COQ10A, EIF2B2, CCL17, ACYP2, DEXI, TUBA1C, MIPEPP3, NOL12, COX20P1,
FAM86KP, PTGDR2, PMM2, RP11-111F5.5, UBXN8, NINJ2, FAM86FP, CD27, LSM1, SGCA, FADD, IMP3, LGALS9, EEF2KMT, GUCY2EP, PRR13P2, DEF8, SC22CB-1E7.1, RCL1, RP11-104G3.2, TSTD3P, PCBP3, INSL6, MED27, RP11-15H20.8,
GFER, CCL27, GBGT1, SIGLEC22P, OGFOD2, RRN3P3, POLR1HASP, LRRC37A11P, TZMP1, RNF166, H3-7, ATG101, ALG14, LILRA6, DUS2, JRK, SMIM10L2A, HNRNPA1P68, NSFL1C, RPL12P14, RPL23AP53, RBBP4P1, RP11-212P7.1, TMEM191B, RPL13P6,
RNASE2, BCORP1, CSAG3, HCAR3, TINCR, CMTM2, RFPL1, SYNJ2BP-COX16, ABHD16A, RP11-267J23.4, SMIM8, FTH1P11, EIF6, CYP2G2P, MRPS9, GPR37L1, CRADD, RP11-686G8.1, ZBTB45, RP11-849H4.2, ZNF205, IGHE, RILPL2, CXorf49, CXorf49B,
FCN1, FDPSP3, PPP2R2D, MRPL35P3, NAA60, TRGV5, UBE2Q2P16, C14orf93, TRGV2, RP11-96L14.7, PCBP2P1, LINC00680, ITGAE, RPS10P16, AC023908.1, C6orf47, H3C13, PRRT3, SPDYE18, ZC3HC1, LINC00674, RP11-458D21.5, ASS1P1, RNF2P1, RP4-803A2.2,
GPR55, CENPN, RP1-37E16.12, CCDC86, BCL7C, AC092573.2, SMIM2, RP11-508N22.9, FDPS, RP11-434D12.1, NR2E3, RP11-454P7.3, FABP5, CH17-472G23.2, HOXA6, CCNF, RPL23AP11, UBE2L3, CSAG2, BPHL, RP13-33H18.1, TPTE2P1, OR2U1P, RPS24P14, ST3GAL1P1,
STPG4, SPTLC1P1, RPS6KB2, HSPA14, ALKBH6, RP11-403P17.5, UCHL3, PA2G4, RP11-874G11.1, TDH, RP11-368M16.7, CMSS1, AF213884.1, SERPINA15P, HNRNPA3P7, RP11-529I21.2, WASHC2FP, TBC1D26, ALPG, CCDC196, AARSD1, PFN1P3, PA2G4P4, POLDIP2, CTC-250P20.2,
FAM110A, RP11-214K3.25, HLA-G, LY6L, RP3-370M22.8, RP4-614O4.11, ALPP, OR8B1P, XX-FW81066F1.2, GS1-259H13.13, RP11-15B24.3, TRGV1, IDI2, TUBA3D, RP11-98L12.2, RP11-264F23.1, RP11-123K3.4, RP5-937E21.8, RBMY2TP, RP11-433C9.3, PPP1R2P1, TCL1B, RP11-403I13.4, FAM74A3, TMEM247,
RP11-146D12.6, RP11-327I22.3, ATXN3L, GPR79P, GS1-600G8.4, RP5-1059H15.1, VENTXP6, AC025263.3, SLC44A3-AS1, ANTXRLP1, RP11-72I2.1, GOLGA8M, RP11-12A20.11, RP11-100G15.12, MRPS6P2, STAC3, RP11-343C2.9, OR10Y1P, FAM153B, RP1-172N19.1, CTD-2134P3.2, PDZK1P1, AC007228.8, RP11-403I13.9, HMGN2P35,
SUGT1, ENPP7P3, CEACAM20, NIPA2P1, L3MBTL2, SLC25A24P1, IGHVII-44-2, SLC25A24P2, RP11-536C10.20, ASMTL, RP11-586K12.13, RP11-157L3.6, RP11-84A14.6, RBMY2EP, AC096579.13, HMGN2P20, FBXW10B, TRBV27, APIP, RP11-885B4.2, FAM182B, HMGN2P47, TRGV3, RP13-210D15.9, RP11-741G21.1
